protein localization to chromosome, centromeric region (GO:0071459)
Caenorhabditis elegans, WormEnrichr library Coexpression Predicted GO Biological Process 2018

Set type: genes predicted for the term from their co-expression with genes already linked to it

Genes (99):
act-2, rpa-1, tim-1, sep-1, swsn-2.2, mcm-10, cdk-1, lin-35, npp-21, klp-19, orc-1, eftu-2, hcp-4, fcd-2, rod-1, skp-1, rnr-1, orc-5, aspm-1, pri-1, lex-1, npp-5, lin-53, npp-8, pole-1,
wee-1.3, mcm-7, pig-1, mat-3, msh-6, nasp-2, spt-16, syf-3, ergo-1, npp-10, imb-2, mus-101, bub-3, mcm-4, ced-9, icp-1, plk-1, npp-15, gon-4, bmk-1, kle-2, sin-3, msh-2, him-1, dna-2,
him-17, drsh-1, rga-3, hcp-1, zyg-9, rha-1, hcp-6, dsh-2, capg-2, dscc-1, ddx-17, emb-5, hira-1, cku-70, sftb-1, cyk-4, smgl-2, hcp-2, tba-1, T19H12.2, smc-4, mes-4, zen-4, hsr-9, npp-3,
fzy-1, pcn-1, pold-1, ubr-5, isw-1, ctf-4, hcf-1, mtr-4, rae-1, spd-5, ulp-2, mre-11, top-2, apc-1, hat-1, efl-1, knl-1, ani-1, scc-1, drp-1, mel-28, npp-14, ubq-1, zyg-12
